6-phosphofructokinase activity (GO:0003872)
Mus musculus, miEAA, GO Annotations indirect mature

microRNAs (11):
mmu-miR-1188-5p, mmu-miR-1192, mmu-miR-1195, mmu-miR-139-5p, mmu-miR-3089-5p, mmu-miR-344d-3p, mmu-miR-344e-3p, mmu-miR-410-3p, mmu-miR-466l-3p, mmu-miR-495-3p, mmu-miR-546
